Phenotype: abolished cell population growth at low temperature
Species: Schizosaccharomyces pombe
Database: PomBase single-locus phenotype annotations
Description: A vegetative cell population growth phenotype in which a cell population does not grow at low temperatures.
Identifier: FYPO:0005369
Synonyms: abolished vegetative cell population growth at low temperature; cell population growth at low temperature abolished
Parent terms: is a abolished vegetative cell population growth

Genes whose perturbation gives this phenotype (18):
- shk1 (PAK-like kinase Shk1): shk1-K415R (amino_acid_mutation, Not assayed or wild type, cell growth assay) PMID:14506270; shk1-K415R (amino_acid_mutation, Not assayed or wild type, cell growth assay) PMID:11972773
- ppn1 (cleavage and polyadenylation specificity factor complex-associated protein): ppn1delta (deletion, cell growth assay) PMID:33711009; ppn1-1-496 (partial_amino_acid_deletion, Not assayed or wild type, cell growth assay) PMID:33711009; ppn1-451-710 (partial_amino_acid_deletion, Not assayed or wild type, cell growth assay) PMID:33711009; 1 more
- pfd2 (prefoldin subunit 2): pfd2delta (deletion, cell growth assay) PMID:33137104
- hip3 (histone chaperone Hip3): hip3delta (deletion, cell growth assay) PMID:16428807
- pfd6 (prefoldin subunit 6): pfd6delta (deletion, cell growth assay) PMID:33137104
- csk1 (cyclin-dependent kinase-activating kinase Csk1): csk1delta (deletion, cell growth assay) PMID:16428435
- cdk9 (P-TEFb-associated cyclin-dependent protein kinase Cdk9): cdk9-T212A (amino_acid_mutation, Not assayed or wild type, cell growth assay) PMID:16428435
- mga2 (IPT/TIG ankyrin repeat-containing transcription regulator): mga2delta (deletion, cell growth assay) PMID:42562571
- pfd5 (prefoldin subunit 5): pfd5delta (deletion, cell growth assay) PMID:33137104
- erh1 (protein erh1): erh1delta (deletion, cell growth assay) PMID:32546512
- hip1 (histone chaperone Hip1): hip1delta (deletion, cell growth assay) PMID:16428807
- asp1 (inositol hexakisphosphate kinase/inositol pyrophosphate synthase): asp1(1-385) (partial_amino_acid_deletion, Not assayed or wild type, cell growth assay) PMID:38133430; asp1(1-492) (partial_amino_acid_deletion, Not assayed or wild type, cell growth assay) PMID:38133430; asp1-C643Y (amino_acid_mutation, Not assayed or wild type, cell growth assay) PMID:38133430; 2 more
- ctf1 (cleavage and polyadenylation specificity factor complex subunit Ctf1): ctf1delta (deletion, cell growth assay) PMID:33711009
- pfd1 (prefoldin subunit 1): pfd1delta (deletion, cell growth assay) PMID:33137104
- pfd3 (prefoldin subunit Pfd3): pfd3delta (deletion, cell growth assay) PMID:33137104
- slm9 (histone H3.3-H4 chaperone, HIR complex WD repeat subunit Hip2): slm9delta (deletion, cell growth assay) PMID:16428807
- pfd4 (prefoldin subunit 4): pfd4delta (deletion, cell growth assay) PMID:33137104
- etd1 (Spg1-binding protein Etd1): etd1delta (deletion, cell growth assay) PMID:19736319
